Organism: Homo sapiens
Source: DISEASES (Jensen lab), knowledge channel; confidence from 1 to 5

Genes annotated directly (1):
- ACAN (aggrecan): confidence 5, MedlinePlus

Term: osteochondritis dissecans
An ischemic bone disease that results in necrosis located in epiphysis.
Identifier: DOID:84
Synonyms: OCD
Parent terms: is a ischemic bone disease; is a Osteochondritis
